Phenotype: ceratohyal bone
Organism: Danio rerio
Source: ZFIN single-gene phenotypes, by affected structure or process
Aspect: zebrafish anatomy
Endochondral bone that is bilaterally paired and articulates with the hypohyal cartilage or bone, dorsal and ventral hypohyals, and epihyal posteriorly. The ceratohyal bone begins as a ossification in the anterior portion of the ceratohyal cartilage (4.6 mm NL). The posterior end broadens and meets the epihyal in a pad of cartilage. The anterior end broadens and terminates in two heads (8.8 mm). The anterodorsal head forms a synchondrosis with the dorsal hypohyal and the anteroventral head forms a synchondrosis with the ventral hypohyal. All of the branchiostegal rays articulate with the ventral edge of the ceratohyal.
Identifier: ZFA:0000578
Synonyms: anterior ceratohyal; ceratohyal anterior; rostral ceratohyal
Parent terms: is a endochondral bone; part of ventral hyoid arch

Genes whose perturbation gives this phenotype (29):
- prdm1a (PR domain containing 1a, with ZNF domain): (inverted) prdm1a<m805/m805> ZDB-PUB-090929-9
- hdac4 (histone deacetylase 4): (irregularly shaped) hdac4<aik2/aik2> (AB) ZDB-PUB-190116-6; (irregularly shaped) hdac4<aik3/aik3> (AB) ZDB-PUB-190116-6
- fgf8a (fibroblast growth factor 8a): (decreased length) fgf8a<ti282a/ti282a> ZDB-PUB-190902-20; (decreased length) fgf8a<ti282a/+> ZDB-PUB-190902-20
- stat3 (signal transducer and activator of transcription 3 (acute-phase response factor)): (decreased size) stat3<mdu36/mdu36> ZDB-PUB-240111-21; (bone development decreased occurrence) stat3<mdu35/mdu35> ZDB-PUB-240111-21
- ndst1a (N-deacetylase/N-sulfotransferase (heparan glucosaminyl) 1a): (mislocalised) WT + MO2-ndst1a + MO4-tp53 ZDB-PUB-150315-6; (mislocalised) WT + MO1-ndst1a + MO2-ndst1a + MO4-tp53 ZDB-PUB-150315-6; (mislocalised) y1Tg + MO1-ndst1a + MO4-tp53 ZDB-PUB-150315-6; 2 more
- p3h1 (prolyl 3-hydroxylase 1): (bone mineralization delayed) p3h1<upv2/upv2> ZDB-PUB-200403-81
- exosc8 (exosome component 8): (position) exosc8<cu201/cu201> ZDB-PUB-200613-4; (decreased length) exosc8<cu201/cu201> ZDB-PUB-200613-4
- gba1 (glucosylceramidase beta 1): (bone mineralization decreased occurrence) WT + MO2-gba1 ZDB-PUB-141019-3
- tgfb3 (transforming growth factor, beta 3): (ossified) SING + MO1-tgfb3 + MO2-tgfb3 ZDB-PUB-100427-5
- lrp5 (low density lipoprotein receptor-related protein 5): (increased angle to ceratohyal bone) AB + CRISPR3-lrp5 ZDB-PUB-210507-19; (increased angle to ceratohyal bone) lrp5<sa11097/sa11097> (AB) ZDB-PUB-210507-19
- ift80 (intraflagellar transport 80 homolog (Chlamydomonas)): (shape) WT + MO1-ift80 ZDB-PUB-131119-25
- exosc9 (exosome component 9): (decreased length) exosc9<cu202/cu202> ZDB-PUB-200613-4
- sox9b (SRY-box transcription factor 9b): (aplastic) WT + MO2-sox9b + MO3-sox9b ZDB-PUB-050209-1
- ift172 (intraflagellar transport 172): (shape) WT + MO2-ift172 ZDB-PUB-131119-25
- msmo1 (methylsterol monooxygenase 1): (condensed) msmo1<nu81/+>; msmo1<nu7/+> ZDB-PUB-200521-6; (deformed) msmo1<nu81/+>; msmo1<nu7/+> ZDB-PUB-200521-6; (condensed) msmo1<nu7/nu7> ZDB-PUB-200521-6; 1 more
- irx7 (iroquois homeobox 7): (fused with ceratobranchial 1 bone) irx7<el540/el540> ZDB-PUB-210803-8
- pthlhb (parathyroid hormone-like hormone b): (deformed) WT + MO1-pthlhb ZDB-PUB-120706-19
- crtap (cartilage associated protein): (bone mineralization delayed) crtap<upv1/upv1> ZDB-PUB-200403-81
- nup62l (nucleoporin 62 like): (absent) nup62l<zf3224/zf3224> (AB) ZDB-PUB-190908-1
- panx3 (pannexin 3): (perichondral ossification decreased process quality) WT + MO1-panx3 + MO4-tp53 ZDB-PUB-150718-4
- fap (fibroblast activation protein, alpha): (bone mineralization increased process quality) WT + MO1-fap ZDB-PUB-201020-7; (present) WT + MO1-fap ZDB-PUB-201020-7
- shox (shox homeobox): (bone mineralization decreased process quality) WT + MO1-shox ZDB-PUB-141209-13
- sox9a (SRY-box transcription factor 9a): (aplastic) sox9a<hi1134Tg> ZDB-PUB-050209-1
- trpm7 (transient receptor potential cation channel, subfamily M, member 7): (ossified) trpm7<j124e1/j124e1> ZDB-PUB-050413-15
- fgfr3 (fibroblast growth factor receptor 3): (poorly ossified) fgfr3<zf3388/zf3388> (AB) ZDB-PUB-200710-20; (chondrocyte polarity) fgfr3<zf3389/zf3389> (AB) ZDB-PUB-200710-20; (ossification delayed) fgfr3<zf3388/zf3388> (AB) ZDB-PUB-200710-20; 6 more
- uxs1 (UDP-glucuronate decarboxylase 1): (absent) uxs1<w60/w60> ZDB-PUB-100317-28
- brpf1 (bromodomain and PHD finger containing, 1): (inverted) brpf1<t25114/t25114> ZDB-PUB-080515-4; (shape) brpf1<t25114/t25114> ZDB-PUB-080515-4; (morphology) brpf1<t25114/t25114> ZDB-PUB-080515-4; 10 more
- pheta2 (PH domain containing endocytic trafficking adaptor 2): (ossification decreased process quality) pheta2<vt3/vt3> ZDB-PUB-200403-16
- clec11a (C-type lectin domain containing 11A): (bone mineralization decreased process quality) WT + MO1-clec11a ZDB-PUB-201020-7
